# purine deoxyribonucleoside triphosphate metabolic process

Organism: Homo sapiens
Source: Harmonizome dataset GO Biological Process Annotations 2015
Set type: biological process

The chemical reactions and pathways involving purine deoxyribonucleoside triphosphate, a compound consisting of a purine base linked to a deoxyribose sugar esterified with triphosphate on the sugar. (Gene Ontology, GO_0009215)

Genes (11):
DGUOK, ADK, ADA, AK2, SAMHD1, AK9, NUDT16, OGA, GUK1, NUDT1, NUDT15

Link: http://amigo.geneontology.org/amigo/term/GO:0009215
